# regulation of somatic stem cell population maintenance

Organism: Bos taurus
Source: Gene Ontology annotations
Aspect: biological process
Evidence codes: ISS sequence or structural similarity

Any process that modulates the frequency, rate or extent of somatic stem cell population maintenance.

Genes annotated directly (1):
- MYC (MYC proto-oncogene, bHLH transcription factor): involved in, ISS

Further genes annotated to more specific terms (1):
TP63

Identifier: GO:1904672
Parent terms: is a regulation of stem cell population maintenance
Regulates: regulates somatic stem cell population maintenance
Child terms with annotated genes: positive regulation of somatic stem cell population maintenance (1)
